Disease: respiratory allergy
Species: Xenopus laevis
Database: Alliance of Genome Resources disease annotations
Description: An allergic disease that is located in the respiratory tract.
Identifier: DOID:0060496
Synonyms: airway allergy; airway hyper responsiveness; respiratory hypersensitivities; respiratory hypersensitivity
Parent terms: is a respiratory system disease; is a Immediate Hypersensitivity
Child terms with annotated genes: berylliosis (4); allergic bronchopulmonary aspergillosis (6); asthma (366); allergic rhinitis (100); extrinsic allergic alveolitis (22); allergic asthma (27)
Further genes annotated only to more specific terms: 379
Evidence codes: IEA electronic annotation

Associated genes (10):
- cysltr1.L (cysteinyl leukotriene receptor 1 L homeolog): implicated via orthology, IEA based on CYSLTR1 (Hsa)
- cysltr1.S (cysteinyl leukotriene receptor 1 S homeolog): implicated via orthology, IEA based on CYSLTR1 (Hsa)
- dennd1b.L (DENN/MADD domain containing 1B L homeolog): implicated via orthology, IEA based on DENND1B (Hsa)
- dennd1b.S (DENN/MADD domain containing 1B S homeolog): implicated via orthology, IEA based on DENND1B (Hsa)
- f2rl1.L (F2R like trypsin receptor 1 L homeolog): implicated via orthology, IEA based on F2RL1 (Hsa)
- f2rl1.S (coagulation factor 2 (thrombin) receptor-like 1 S homeolog): implicated via orthology, IEA based on F2RL1 (Hsa)
- irak4.L (interleukin 1 receptor associated kinase 4 L homeolog): implicated via orthology, IEA based on IRAK4 (Hsa)
- mbl2.L (mannose binding lectin 2 L homeolog): implicated via orthology, IEA based on MBL2 (Hsa)
- nos3.L (nitric oxide synthase 3 L homeolog): implicated via orthology, IEA based on NOS3 (Hsa)
- npsr1.L (neuropeptide S receptor 1 L homeolog): implicated via orthology, IEA based on NPSR1 (Hsa)
